Gene set: ste20
Organism: Homo sapiens
Source: Harmonizome dataset GeneRIF Biological Term Annotations
Set type: biological term
Association: gene-biological term associations from literature-supported statements describing functions of genes
Measurement: association by literature curation

Genes (11):
- STK26 (serine/threonine kinase 26)
- GOLGA2 (golgin A2)
- STK24 (serine/threonine kinase 24)
- EZR (ezrin)
- LRRK2 (leucine rich repeat kinase 2)
- CAB39 (calcium binding protein 39)
- STK25 (serine/threonine kinase 25)
- STK10 (serine/threonine kinase 10)
- STK11 (serine/threonine kinase 11)
- SLK (STE20 like kinase)
- MAP4K4 (mitogen-activated protein kinase kinase kinase kinase 4)
